# Acrodermatitis

Organism: Homo sapiens
Source: Enrichr library Rare Diseases AutoRIF Gene Lists
Set type: genes associated with a disease
Resource: https://amp.pharm.mssm.edu/geneshot/

Genes (118):
HIRA, G6PD, GIP, SLC30A4, MARCO, IDS, MMP12, OTC, ACVRL1, BCR, MAL, HP, MYC, BLMH, NPS, MVP, TARS1, IL1B, FASLG, MKLN1, RAN, MBTPS2, ABR, IL36RN, STS,
ZMPSTE24, C3, TGFB1, POLE, LMNA, ALK, HLA-A, C5, TNF, SOD2, RECQL4, NODAL, CD1C, MMUT, CALCA, LIF, FAS, SLC39A8, APP, PELO, DEFB4A, CD1A, CCL2, C6, FRY,
SLC39A2, SOX9, GLA, EMD, CXCL13, CFP, BAD, PRKN, ICAM1, TTPA, AP1S3, IL17C, SLC39A5, SLC39A4, CFTR, SLC30A2, SLC30A5, CXCL10, TLE5, NLRP1, GAPDH, DZIP1, CXCL6, CD4, PDF,
SUN1, CD68, ERCC8, AFP, TNN, DBT, CXCL9, CARD14, CXCL1, WRN, NOTO, IDE, CCL20, NAGA, KIT, NANS, RPE, LAT, KRT10, FAH, CD1D, MPG, KY, PIP, DDT,
SOX10, SLC39A1, CD34, CXCL2, SEPSECS, IL10, NUCLEOLIN, PALM, BLM, ATP2A2, SLC30A1, MTOR, ITCH, ANG, MTM1, TRPV3, SLC39A14, HLA-B
